GO term: 4-hydroxy-tetrahydrodipicolinate synthase activity
Species: Pseudomonas aeruginosa PAO1
Database: Gene Ontology annotations
Description: Catalysis of the reaction: L-aspartate 4-semialdehyde + pyruvate = (2S,4S)-4-hydroxy-2,3,4,5-tetrahydrodipicolinate + H2O + H+.
Identifier: GO:0008840
Synonyms: dihydrodipicolinate synthase activity
Parent terms: is a amine-lyase activity
Aspect: molecular function
Evidence codes: IBA biological aspect of ancestor; IEA electronic annotation

Genes annotated directly (4):
- dapA (4-hydroxy-tetrahydrodipicolinate synthase): enables, IEA; IBA
- PA0223 (dihydrodipicolinate synthetase): enables, IBA
- PA1254 (dihydrodipicolinate synthetase): enables, IBA
- PA4188 (hypothetical protein): enables, IBA
